IL12R -> STAT Signaling
Homo sapiens, Enrichr library Elsevier Pathway Collection

Set type: genes taking part in a curated pathway
Resource: http://www.transgene.ru/disease-pathways/

Genes (9):
IL12B IL12RB1 IL12RB2 JAK2 STAT1 STAT3 STAT4 STAT5A TYK2
